VSX2 (visual system homeobox 2)
Homo sapiens, ChEA3 tissue library, brain

Content: genes co-expressed with the factor in samples of this tissue

Co-expressed genes (300):
LHX4, RP11-834C11.12, OMP, SOX14, RP11-421E17.4, RP4-673D20.5, FAM30B, CLUHP5, LHX3, NKX6-1, AC019084.7, KIF26A, COX6CP13, RP11-700F16.2, AC002075.3, RP11-178D12.2, TACR1, CACNA1H, HOXC5, NES, RP11-666A8.11, PTPRS, NKX6-3, ATP6V1B1, GARS1P1,
VANGL2, RXRG, CACNG4, SHOX2, MTCO1P43, EFNA2, AL132640.1, CNBD1, ZMIZ1, RP11-567B20.2, DPYSL5, GREB1L, AFDN, NEO1, UBA1, GK2, CELSR3, CELSR2, ONECUT2, GJA10, RAX, PRELID3BP11, P2RX3, IGF1R, ALDH7A1P1,
PRRC2B, CTSLP1, FASN, RAI1, FIGNL2, RP11-719K4.7, IGLON5, H1-0, CRMP1, FAR2P1, PLXNA1, FADS2, SFRP2, P2RX2, PRRC2A, ZNF664, CRABP1, GPC2, RP11-206L10.2, ARID1A, MEIS1, LRRN1, FZD7, NGFR, CHD4,
XG, WDR86, EIF4G2, RP11-715L17.1, DDX17, XKR7, TTYH3, PCBP4, DCHS1, CTD-3088G3.8, AL034550.1, MOXD1, CRB2, BAG6, AGRN, PTCH1, ANXA10, HOXB3, CNTFR, ROBO1, NONO, GMIP, PBX3, CELF3, CDH24,
TUBB3, TRIM28, HNRNPH1P1, CACNA2D4, MAGED4, RP11-1259L22.2, FAR2P4, MICAL1, CPXM1, DOT1L, KDM6B, TMEM132A, ISLR2, CSDE1, NELL1, GFRA1, MED15P8, SRRM2, SLC34A3, INA, SALL2, NTN3, SHC2, POLR2A, RPS3AP52,
EDNRB, VN1R110P, MNX1, DCX, LDB1, DPYSL3, DUX4L46, SHKBP1, SH3PXD2B, NOTCH1, CYTH2, L1CAM, ZNF462, PMEL, KDM2B, SREBF2, ADAMTS7, SRCAP, MAGED4B, CPAMD8, LLGL1, DLG5, RELN, PBX1, PANK3,
VPS8, RP11-457I16.4, RPS3A, GSK3B, TBC1D3K, SDK1, RBP1, SH3BP4, LRP2, TMTC2, GTF2I, ZKSCAN8, GPSM1, APC2, SALL1, ZNF532, OBSCN, PGGHG, EPB41, UCP1, DBN1, PLPPR3, GPR45, GLRA2, MYT1,
KDM1A, MEIS3, GREB1, MIB1, PXDN, HOXB9, FAT1, OXCT2, PBX2, RP11-1217F2.9, PAMR1, TET3, ACLY, KIF21B, OGT, WDR6, SEMA6C, HMGCS1, MYO1B, SLC5A7, CCDC169-SOHLH2, COQ9, RGMB, GIGYF2, PLXNA3,
POTEF, SBK1, EBF3, UBR4, MEGF6, GLYCTK, ZNF618, CPSF1, DCC, LA16C-349E11.1, EIF2B2, AFF4, BCL9, SPIN2B, RERE, SLIT1, JAG2, NOVA2, PLEKHA8, ERCC2, CRACD, GRIN2D, KCTD10, ACVR2B, MAZ,
EEF2, RP11-235P11.1, TUBB, ILF3, DPYSL4, ZSWIM6, KDM3B, MSI2, ISL2, ONECUT3, ADGRL2, SLC9A3, HRC, PGM5, EIF4EBP2, PGD, GOLGA2P7, AC009336.19, DUSP4, CBX5, MAP6, TCAF1P1, FBXW9, GCGR, TMEM88,
NEFM, RP11-640N20.1, PLCG1, PRKDC, TSSK5P, NUP210, SPDYE14, CNOT12, KMT2D, ZSWIM4, XPR1, HNRNPK, COTL1, KIAA1958, NIPSNAP1, NCAM1, CNN2P4, CEMIP2, SMARCA4, CTNND1, NREP, DLL4, MTCL2, NSD2, COL2A1,
TUBB2B, KDM5C, NLGN2, LSS, HNRNPL, CTD-2278I10.6, KDM5B, ACACA, MYO16, SLC35E2B, HOXD3, USP22, HOXA10, RBFOX2, ZGPAT, GNG2, NCKAP5L, ZBTB12, NOTCH3, AC138035.3, WFDC5, MAML3, SUB1P4, CEP170, CCDC63
